inositol catabolic process
Aspergillus nidulans FGSC A4, Gene Ontology annotations

The chemical reactions and pathways resulting in the breakdown of inositol, 1,2,3,4,5,6-cyclohexanehexol, a growth factor for animals and microorganisms.

Identifier: GO:0019310
Synonyms: inositol breakdown; inositol catabolism; inositol degradation; vitamin Bh catabolic process; vitamin Bh catabolism
Parent terms: is a inositol metabolic process; is a polyol catabolic process
Aspect: biological process
Evidence codes: IBA biological aspect of ancestor; IEA electronic annotation

Genes annotated directly (1):
- ANIA_05985 (inositol oxygenase): involved in, IBA; IEA
